Chronic Periaortitis
Homo sapiens, Harmonizome dataset DisGeNET Gene-Disease Associations

Link: https://www.disgenet.org/browser/0/1/0/C0031022
Set type: disease
Association: gene-disease associations curated from genetic association studies
Measurement: genetic association by data aggregation from genome-wide association and other genetic association studies

Genes (9):
HLA-B, TLR4, CRP, VEGFA, FCGR2A, HLA-DRB1, TNF, TRIM63, CCR5
